Minimally Conscious State
Homo sapiens, Harmonizome dataset DisGeNET Gene-Disease Associations

Link: https://www.disgenet.org/browser/0/1/0/C0751699
Set type: disease
Association: gene-disease associations curated from genetic association studies
Measurement: genetic association by data aggregation from genome-wide association and other genetic association studies

Genes (12):
TWIST1, PRKAB1, FBXO42, MOCOS, SLC6A3, EBPL, ELK3, PRKAA2, SMCP, ZC4H2, NEFL, PRKAA1
